# regulation of metal ion transport

Organism: Homo sapiens
Source: Harmonizome dataset GO Biological Process Annotations
Set type: biological process
Association: gene-biological process associations from curated gene annotations
Measurement: association by literature curation

Any process that modulates the frequency, rate, or extent of metal ion transport. Metal ion transport is the directed movement of metal ions, any metal ion with an electric charge, into, out of or within a cell, or between cells, by means of some agent such as a transporter or pore. (Gene Ontology, GO_0010959)

Genes (270):
KCNA5, TRPC1, FKBP1B, DHRS7C, CXCL11, AQP2, TGFB1, CXCL9, JPH4, LYN, TESC, PTPN3, PRSS8, NOS3, CLIC2, PTK2B, TRIM27, STK39, TLR9, CACNB1, CACNA1B, EPO, KCNE1, IKBKB, SERPINE2,
DIAPH1, HTR2A, PML, ATP2B4, GAL, DRD4, LPAR3, STIM1, ADCYAP1R1, PDGFB, AKT1, GRIN3B, CAMK2G, PKP2, SNTA1, HOMER3, CCL2, LGALS3, CABP1, ORAI1, SCN4B, RANGRF, AHNAK, EDN3, INPP5K,
SLC9A1, FGF14, BAK1, EGF, VIP, CXCL12, PDE4B, ATP1B1, KCNE5, GSTO1, SCN5A, BAX, SCN3B, STC1, FXYD2, PTGS2, FXYD5, PLA2G6, KCNH2, S100A1, ATP1A2, BPIFA1, XCL1, GCG, FXYD3,
GSTM2, GALR2, CAMK2A, CCL3, MCHR1, ABL1, CYBA, KCNE3, TRPV3, ATG5, PDGFRB, CNKSR3, P2RX1, F2R, THY1, TRDN, ARRB2, NOS1, GPER1, FXYD1, CCR1, PRKACA, KCNIP1, TRPC6, CEMIP,
DPP6, CACNB4, GRM6, NPSR1, ATP1B3, PLCG1, KCNIP3, CTNNB1, UTRN, ATF4, ICAM1, CRACR2A, CRACR2B, CASQ1, DRD1, IL13, SPTBN4, AHCYL1, ADRB1, GNAI2, KCNAB2, ADORA1, YWHAH, WFS1, KIF5B,
SARAF, LILRB1, AKAP9, AKAP6, BEST1, CRH, STC2, PKD2, CAMK2B, KCNN2, CORO1A, PACSIN3, CD19, OPRD1, STIM2, OXSR1, ACTN4, KCNAB1, BDKRB1, FXYD4, PDPK1, NEDD4L, NOS1AP, GPD1L, P2RX5,
KCNIP2, P2RY12, CAV1, JPH3, HRC, P2RX3, DRD2, CACNB2, CD63, HCRT, CACNA2D1, OGA, ZP3, SCN2B, HOMER2, SRI, FHL1, CASK, YWHAE, UCN, SEMG1, FKBP1A, GNB5, CAMK2D, ATP1A1,
GLRX, PRKCE, DLG1, DPP10, ACTN2, SCN1B, RCVRN, KCNJ2, TRPC3, CACNA2D2, NKX2-5, CACNA2D3, NGF, DRD3, BCL2, CACNA2D4, GCK, GNAO1, TRPV2, HAP1, COMMD1, JPH2, MYLK, KCNIP4, ANK2,
SLC8A1, NEDD4, SLN, CACNA1D, WWP2, DMD, HTT, HBP1, CAPN3, CCL5, STOM, JSRP1, SLC31A2, CAV3, WNK2, EDNRA, CRHR1, F2RL3, FFAR1, ATP1B2, FCRL5, ADCYAP1, CHP1, PRNP, MS4A2,
KCNQ1, AGT, ADRA2A, P2RX4, F2, KCNJ1, MYO5A, PDE4D, P2RX2, P2RX7, PLA2G1B, CXCL10, JPH1, NPPA, KCNRG, UBASH3B, FXYD7, CACNB3, ATP2B2, KCNE2, NHERF1, WNK3, ADRB2, RYR2, RNF207,
SNCA, PTPN6, CATSPER1, CACNA1C, PER1, CAB39, LACRT, SLC30A1, PLN, TSPO, PIK3C2A, ANK3, PLCG2, KEL, HOMER1, CNTN1, CASQ2, GJA1, FGF12, SPINK1

Link: http://amigo.geneontology.org/amigo/term/GO:0010959
